# Split foot

Organism: Homo sapiens
Source: DisGeNET, all sources
Class: Congenital Abnormality

Score 0.1 to 0.3 (9):
DLX5 TP63 FGFR2 GLI3 WNT10B PLAA MAP3K20 PORCN MAP3K20-AS1

Score below 0.1, mostly text-mined (12):
- SEM1 (SEM1 26S proteasome subunit)
- DLX6 (distal-less homeobox 6)
- DYNC1I1 (dynein cytoplasmic 1 intermediate chain 1)
- SHFM3 (Split-hand/foot malformation 3)
- EEC1 (ectrodactyly, ectodermal dysplasia and cleft lip/palate syndrome 1)
- HTC2 (hypertrichosis 2 (generalized, congenital))
- RANGAP1 (Ran GTPase activating protein 1)
- RPE65 (retinoid isomerohydrolase RPE65)
- UVRAG (UV radiation resistance associated)
- CKAP4 (cytoskeleton associated protein 4)
- EPS15L1 (epidermal growth factor receptor pathway substrate 15 like 1)
- OCM (oncomodulin)

UMLS: C0432028
